# broad phalanx

Organism: Homo sapiens
Source: Harmonizome dataset HPO Gene-Disease Associations
Set type: phenotype
Association: gene-phenotype associations by mapping disease genes to disease phenotypes
Measurement: association by data aggregation

Increased side-to-side width of one or more phalanges of the fingers or toes. (Human Phenotype Ontology, HP_0006009)

Genes (36):
GPC3 NPR2 NOG HOXD13 ROR2 FLNB CREBBP EZH2 MEGF8 KIF22 MED12 FGFR1 ADAMTS10 USP9X COL2A1 B3GALT6 GLI3 COL10A1 SNIP1 IFT122 RBM8A B3GAT3 SALL1 FBN1 DDR2
XYLT1 WNT5A ACAN G6PC3 RAB33B FLNA EP300 COL11A1 WDR19 FGFR2 SUMF1

Link: http://compbio.charite.de/hpoweb/showterm?id=HP:0006009
